Diffuse Axonal Injury
Homo sapiens, Rat Genome Database disease ontology annotations

A relatively common sequela of blunt head injury, characterized by a global disruption of axons throughout the brain. Associated clinical features may include NEUROBEHAVIORAL MANIFESTATIONS; PERSISTENT VEGETATIVE STATE; DEMENTIA; and other disorders.

Identifier: DOID:9000489
Synonyms: DAI (Diffuse Axonal Injury); Diffuse Axonal Injuries
Parent terms: is a Diffuse Brain Injuries
Evidence codes: ISO sequence orthology

Genes annotated directly (1):
- AQP4 (aquaporin 4): ISO PMID:24282821
